Organism: Rattus norvegicus
Source: Gene Ontology annotations
Aspect: molecular function
Evidence codes: IDA direct assay; ISO sequence orthology

Genes annotated directly (2):
- Aqp9 (aquaporin 9): enables, IDA PMID:9733774
- Slc28a2 (solute carrier family 28 member 2): enables, ISO

Further genes annotated to more specific terms (6):
- Slc28a1 (solute carrier family 28 member 1)
- Slc28a3 (solute carrier family 28 member 3)
- Slc29a1 (solute carrier family 29 member 1)
- Slc29a2 (solute carrier family 29 member 2)
- Slc29a3 (solute carrier family 29 member 3)
- Slc43a3 (solute carrier family 43, member 3)

GO term: purine nucleobase transmembrane transporter activity
Enables the transfer of purine nucleobases, one of the two classes of nitrogen-containing ring compounds found in DNA and RNA, from one side of a membrane to the other.
Identifier: GO:0005345
Synonyms: purine base transmembrane transporter activity
Parent terms: is a nucleobase transmembrane transporter activity
Child terms with annotated genes: adenine transmembrane transporter activity (3); guanine transmembrane transporter activity (4); pyrimidine- and adenosine-specific:sodium symporter activity (4)
